Gene list: abnormal metatarsal ossification
Species: Homo sapiens
Database: Harmonizome dataset HPO Gene-Disease Associations
Description: Any abnormal process of ossification of the metatarsal bones, which normally are each ossified from two centers: one for the body, and one for the head (metatarsal II,III,IV, and V) and one for the body and one for the base (metatarsal I). The ossification process begins in the center of the body about the ninth week, and extends toward either extremity. The center for the base of the first metatarsal appears about the third year, and the centers for the heads of the other bones between the fifth and eighth years. They join the bodies between the eighteenth and twentieth years. (Human Phenotype Ontology, HP_0008371)
Link: http://compbio.charite.de/hpoweb/showterm?id=HP:0008371
Set type: phenotype
Association: gene-phenotype associations by mapping disease genes to disease phenotypes
Measurement: association by data aggregation

Genes (1):
FLNA
